# BACH2 (BACH transcriptional regulator 2)

Organism: Homo sapiens
Source: ChEA3 tissue library, innate immunity
Content: genes co-expressed with the factor in samples of this tissue

Co-expressed genes (300):
PCDHB16, PLCE1, TRO, ARMCX2, FGF10, ABLIM1, MAP3K9, LDOC1, CEP89, ZNF738, ZNF385B, SPAG16, SULT1C4, ZNF286A, AASS, PRKCZ, FSD1, IFT57, ARMCX4, PHLPP1, IFT22, RGS17, AMER2, PLEKHG1, CNTNAP3B,
DIP2C, DNAJC18, CNGA3, DNAH7, PDS5B, ZNF385D, ZNF883, EBF1, TTLL7, CLCC1, PPIL6, MAGI2, C3orf70, SH3GL3, CNKSR2, KCNN3, SRCIN1, GNG4, ZNF529, USP54, LNX1, ANKRD46, CHRNA7, PCDH15, FUT9,
CDH8, TTBK1, KCTD1, ISL1, PDCD4, ARL10, MARK1, CC2D2A, ZFP30, ARPP21, EPB41L5, XKR4, ZFP62, MGAT5B, LRRC49, OGA, GPR173, MPPED2, GARRE1, BLCAP, KLHL7, QSOX2, FRRS1L, PCDHA4, HUNK,
WDR17, CAMK2D, RNF180, TLCD5, ZBTB20, NALF1, CACNA2D2, BICD1, SCN3A, NEGR1, ARHGEF9, DYNC1LI2, E2F5, TNFRSF19, SLC29A4, PPP2R2B, AP3B2, SYT16, IFT38, EPHA4, AFF3, GLRA2, GABRB3, PSIP1, SCN2A,
PRKCE, CSMD2, ZNF419, TP53BP1, KLF12, SYTL2, SLC17A8, NFIB, RFTN2, DISP2, PDCL, ZFHX4, IFT81, GPC2, MLF1, SUN1, DLG3, LIPG, TRPC3, GPR137C, CHGB, CHRM3, CNTNAP2, ZNF532, RCN2,
GABRA2, CRB1, CXADR, FAM161A, LSM14A, AS3MT, RSF1, KAT6B, NTRK3, GJC1, CECR2, FER, LARP6, KLHL1, RIMS1, NOVA1, SCHIP1, GYG2, YES1, P3H4, FAM171B, GARNL3, KATNAL1, PARD3B, SCAI,
CACNG8, CNTN4, CHST9, CADPS, ABI2, WNK3, PREX2, RUFY3, CLSTN3, CHRDL1, SCD5, DLGAP1, CLCN3, INSYN1, ATCAY, FAT3, ZNF827, DBN1, NFIA, NLGN4X, SLITRK1, ATRX, DENND5B, ST8SIA1, RP11-196G11.1,
MAGI1, LSAMP, CA10, AKAP6, DAB1, NCKAP1, FAXC, LLNLF-187D8.1, TMEM98, ZNF711, GRIA4, ETNK2, DYNC2I1, ENAH, NCBP2, DAAM1, FAM184A, MYO16, SPTBN1, PLCXD3, SLC4A8, ZC3H6, IRS1, PHF6, EFCAB7,
PCYT1B, SCN3B, ZNF292, CASC3, MARCHF6, GREB1L, PCDH17, TNRC6B, ZNF605, DENND2A, DZIP1, SOX11, GPM6B, FMN2, GPRASP3, KIAA1549, RP11-382A20.3, TMEM106B, TTC28, ARHGDIG, ANKRD50, CLSTN2, PEG3, LRRC7, MID1,
TENM4, RNF150, SGCB, NBEA, PCDH10, LRRIQ1, NCAM2, SLC25A4, NUDCD2, ADCY2, HACE1, PNMA2, ARMH4, ADD2, ZNF536, SENP2, CEP97, PCDH7, CLASP1, MBOAT2, SYT11, PGM2L1, JAM2, ZNF521, AUTS2,
ARFGEF3, FZD3, NMNAT2, LRCH2, MAPK10, TOX3, KALRN, DLG5, UNC5D, LRRC4C, SLC12A2, SCRN1, WWTR1, SLAIN1, GRIA3, CNN3, WDR27, TRPC1, MAGI3, KAZN, SOX4, NOVA2, ZNF395, MAP9, BNIP3L,
PTK2, MAST1, CADM2, SOCS7, TMEM169, PCNX4, CFDP1, KIF5C, FBXO21, FSTL5, KIF5A, JAM3, PAX3, CACHD1, USP47, SNAP91, ADGRL3, TCEAL7, CRACD, TRIM9, TMEM178B, ID4, VANGL2, GLI3, PCDHA6
